Organism: Schizosaccharomyces pombe
Source: PomBase single-locus phenotype annotations

Genes whose perturbation gives this phenotype (7):
- bgs1 (primary septum and spore wall linear 1,3-beta-glucan synthase catalytic subunit Bgs1): cps1-191 (unknown, Not assayed or wild type, microscopy) PMID:26132084
- cdc8 (tropomyosin): cdc8-110 (amino_acid_mutation, Not assayed or wild type, microscopy) PMID:15933715
- chr4 (SEL1/TPR repeat protein1, 3-beta-glucan synthase regulatory factor Chf3/Chr4): cfh3+ (wild_type, Overexpression, microscopy) PMID:22905165
- efc25 (Ras guanine nucleotide exchange factor efc25): efc25delta (deletion, microscopy) PMID:29453312
- meu17 (glucan-alpha-1,4-glucosidase): meu17-D203N (amino_acid_mutation, Overexpression, microscopy) PMID:41203586; meu17-N383A,N409A (amino_acid_mutation, Overexpression, microscopy) PMID:41203586; meu17-N383A (amino_acid_mutation, Overexpression, microscopy) PMID:41203586; 1 more
- ras1 (GTPase Ras1): ras1delta (deletion, microscopy) PMID:29453312; ras1-S22N (amino_acid_mutation, Not assayed or wild type, microscopy) PMID:29453312
- rsp1 (random septum position protein, DNAJ domain protein Rsp1): rsp1+ (wild_type, Overexpression, microscopy) PMID:15068790

Phenotype: abolished protein localization to septum
A cell phenotype observed in the vegetative growth phase of the life cycle in which the localization of a protein to the cell septum does not occur.
Identifier: FYPO:0006220
Synonyms: abolished protein localisation to septum; protein localization to septum abolished; protein localization to septum abolished during vegetative growth
Parent terms: is a abolished protein localization during vegetative growth; is a abnormal protein localization to septum
